SynGO Synaptic Gene Annotations
Organism: Homo sapiens
Source: Harmonizome
Curated annotations of genes with synaptic processes and components

postsynaptic membrane assembly: EPHB2
  The aggregation, arrangement and bonding together of a set of components to form a postsynaptic membrane, a specialized area of membrane facing the presynaptic membrane on the tip of the nerve ending and separated from it by a minute cleft (the synaptic cleft). (Gene Ontology, GO_0097104)
anterograde axonal transport: KIF21A, KIF2A, RAB21
presynaptic ER: VAPB
synapse disassembly: EPHA4
presynaptic SER membrane: NAPEPLD
spine apparatus: APLP2, OPRD1, OPRM1, PPFIA1, PPP1R9B, SYNPO
  A specialization of the endomembrane system found in some classes of neuron spines consisting of two or more closely apposed lamellae with interspersed dense material. (Gene Ontology, GO_0097444)
protein catabolic process at presynapse: SEPTIN3
transport: DPYSL2, MYO5A, NRN1, SLC6A6
  The directed movement of substances (such as macromolecules, small molecules, ions) into, out of or within a cell, or between cells, or within a multicellular organism by means of some agent such as a transporter or pore. (Gene Ontology, GO_0006810)
synaptic signaling by nitric oxide: NOS1
retrograde dendritic transport: KIF21B
extrasynaptic space: PLAT
structural constituent of postsynapse: ACTN1, DNM3, HOMER1, SEPTIN7, SPTBN2
neurotransmitter catabolic process: ACHE, COMT
  The chemical reactions and pathways resulting in the breakdown of any of a group of substances that are released on excitation from the axon terminal of a presynaptic neuron of the central or peripheral nervous system and travel across the synaptic cleft to either excite or inhibit the target cell. (Gene Ontology, GO_0042135)
integral component of spine apparatus membrane: CHRNA7, CLSTN1
synaptic vesicle uncoating: DNAJC6, HSPA8, SYNJ1
  The removal of the protein coat on a synaptic vesicle. (Gene Ontology, GO_0016191)
regulation of synaptic vesicle docking: CAMK2A, SEPTIN5, STXBP5
RNA polyadenylation at postsynapse: TENT2
synaptic vesicle budding from endosome: AP1G1, AP1S2, AP3D1, BTBD8
anterograde dendritic transport: FLOT2, KIF1A, KIF3A, RAB17
postsynaptic signaling pathway: ARRB2, NF1
postsynaptic Golgi apparatus: LMAN1, MAPK10, TGOLN2, ZDHHC17
regulation of anterograde synaptic vesicle transport: ARL8A, ARL8B
postsynaptic specialization membrane: HSPA8, RAPSN
postsynaptic endosome membrane: ANP32E, MKLN1
integral component of postsynaptic recycling endosome membrane: STX12, TFRC
postsynaptic SER: MYO5A, PLCB4, PSEN1
extrinsic component of postsynaptic early endosome membrane: GRIPAP1
regulation of neurotransmitter uptake: ARL6IP5, DRD2, DRD3, FLOT1, SYNGR3
  Any process that modulates the frequency, rate or extent of the directed movement of a neurotransmitter into a neuron or glial cell. (Gene Ontology, GO_0051580)
postsynaptic recycling endosome membrane: MYO5B, RAB11FIP3, TMUB1
neurotransmitter biosynthetic process: GAD1, GAD2
  The chemical reactions and pathways resulting in the formation of any of a group of substances that are released on excitation from the axon terminal of a presynaptic neuron of the central or peripheral nervous system and travel across the synaptic cleft to either excite or inhibit the target cell. (Gene Ontology, GO_0042136)
